Organism: Danio rerio
Source: Alliance of Genome Resources disease annotations
Evidence codes: IEA electronic annotation

Associated genes (1):
- lmna (lamin A): implicated via orthology, IEA based on LMNA (Hsa)

Disease: restrictive dermopathy 2
A restrictive dermopathy that has material basis in heterozygous mutation in the LMNA gene on chromosome 1q22.
Identifier: DOID:0070370
Synonyms: lethal restrictive dermopathy 2; RSDM2
Parent terms: is a restrictive dermopathy
